HLA class I antigen B-7 (HLA-B)
Therapeutic Target Database, clinical trial target

Gene: HLA-B
Synonyms: MHC class I antigen B*7; HLAB; HLA class I histocompatibility antigen, B7 alpha chain; HLA class I histocompatibility antigen, B-7 alpha chain
Class: MHC class I
Function: Involved in the presentation of foreign antigens to the immune system.

Drugs by highest clinical status
Phase 3: Velimogene aliplasmid (modulator)
